basisphenoid bone
Mus musculus, Alliance of Genome Resources curated wild-type expression

Identifier: EMAPA:18706
Parent terms: is a chondrocranium bone; part of chondrocranium
Aspect: anatomical structure

Genes expressed here (271):
- Slc39a14: (TS23, RNA in situ) PMID:21267068
- Mir300: (TS23, RNA in situ) PMID:21267068
- Tmc5: (TS23, RNA in situ) PMID:21267068
- Mapk8ip2: (TS23, RNA in situ) PMID:21267068
- Lpar4: (TS23, RNA in situ) PMID:21267068
- Col2a1: (TS23, RNA in situ) PMID:8405667
- Mir375 (microRNA 375): (TS23, RNA in situ) PMID:21267068
- Plcg2: (TS23, RNA in situ) PMID:21267068
- Ccn4: (TS23, RNA in situ) PMID:21267068
- Proser2: (TS23, RNA in situ) PMID:21267068
- Marchf2: (TS23, RNA in situ) PMID:21267068
- Foxi1 (forkhead box I1): (TS23, RNA in situ) PMID:21267068
- Vasn: (TS23, RNA in situ) PMID:21267068
- Fbln2: (TS23, RNA in situ) PMID:21267068
- Tsga10ip: (TS23, RNA in situ) PMID:21267068
- Papss2: (TS23, RNA in situ) PMID:21267068
- Loxl3: (TS23, RNA in situ) PMID:21267068
- Adamtsl5: (TS24, immunohistochemistry) PMID:23010571
- Foxp1: (TS23, RNA in situ) PMID:21267068
- Mettl22: (TS23, RNA in situ) PMID:21267068
- Wscd2: (TS23, RNA in situ) PMID:21267068
- Fam174b: (TS23, RNA in situ) PMID:21267068
- Cspg4: (TS23, RNA in situ) PMID:21267068
- Tnfsf9: (TS23, RNA in situ) PMID:21267068
- Ccl27a: (TS23, RNA in situ) PMID:21267068
- Galnt18: (TS23, RNA in situ) PMID:21267068
- Zfp553: (TS23, RNA in situ) PMID:21267068
- Acot6: (TS23, RNA in situ) PMID:21267068
- Cd200: (TS23, RNA in situ) PMID:21267068
- Arfgap1: (TS23, RNA in situ) PMID:21267068
- Trps1: (TS23, RNA in situ) PMID:21267068
- Mir763: (TS23, RNA in situ) PMID:21267068
- Grem1: (TS23, RNA in situ) PMID:21267068
- Cenps: (TS23, RNA in situ) PMID:21267068
- Lars1: (TS23, RNA in situ) PMID:21267068
- Mir450-2: (TS23, RNA in situ) PMID:21267068
- Acsm5: (TS23, RNA in situ) PMID:21267068
- Abtb1: (TS23, RNA in situ) PMID:21267068
- Foxp4: (TS23, RNA in situ) PMID:21267068
- Shc2: (TS23, RNA in situ) PMID:21267068
- Mir292: (TS23, RNA in situ) PMID:21267068
- Gucy1a1: (TS23, RNA in situ) PMID:21267068
- Arf2: (TS23, RNA in situ) PMID:21267068
- Mir34b: (TS23, RNA in situ) PMID:21267068
- Clca3a1: (TS23, RNA in situ) PMID:21267068
- Mospd2: (TS23, RNA in situ) PMID:21267068
- Col19a1: (TS23, RNA in situ) PMID:21267068
- Scn5a (sodium channel, voltage-gated, type V, alpha): (TS23, RNA in situ) PMID:21267068
- Zcchc3: (TS23, RNA in situ) PMID:21267068
- Arhgap27: (TS23, RNA in situ) PMID:21267068
- Atp6v0e: (TS23, RNA in situ) PMID:21267068
- Atp8b2: (TS23, RNA in situ) PMID:21267068
- Ltv1: (TS23, RNA in situ) PMID:21267068
- Rnf144b: (TS23, RNA in situ) PMID:21267068
- Lrrcc1: (TS23, RNA in situ) PMID:21267068
- Itga10: (TS23, RNA in situ) PMID:21267068
- Arhgap12: (TS23, RNA in situ) PMID:21267068
- Upk2: (TS23, RNA in situ) PMID:21267068
- Gale (galactose-4-epimerase, UDP): (TS23, RNA in situ) PMID:21267068
- Ttc16: (TS23, RNA in situ) PMID:21267068
- Caly: (TS23, RNA in situ) PMID:21267068
- Gpa33: (TS23, RNA in situ) PMID:21267068
- Pecam1: (TS26, immunohistochemistry) PMID:26746790; (TS23, immunohistochemistry) PMID:26746790
- Shisa3: (TS23, RNA in situ) PMID:21267068
- Bambi: (TS23, RNA in situ) PMID:21267068
- Krt27: (TS23, RNA in situ) PMID:21267068
- Alpl: (TS23, RNA in situ) PMID:21267068
- Pop5: (TS23, RNA in situ) PMID:21267068
- Tspan3: (TS23, RNA in situ) PMID:21267068
- Bmp4: (TS27, RNA in situ) PMID:17066377
- Noa1 (nitric oxide associated 1): (TS23, RNA in situ) PMID:21267068
- Ssr1: (TS23, RNA in situ) PMID:21267068
- Pdx1: (TS23, RNA in situ) PMID:21267068
- Mir93 (microRNA 93): (TS23, RNA in situ) PMID:21267068
- Colec12: (TS23, RNA in situ) PMID:21267068
- Cyfip2: (TS23, RNA in situ) PMID:21267068
- 1810055G02Rik: (TS23, RNA in situ) PMID:21267068
- Tnc: (TS23, RNA in situ) PMID:21267068
- Mir218-1: (TS23, RNA in situ) PMID:21267068
- Dad1 (defender against cell death 1): (TS23, RNA in situ) PMID:21267068
- Bcl9l: (TS23, RNA in situ) PMID:21267068
- Pcolce2: (TS23, RNA in situ) PMID:21267068
- Gstm5 (glutathione S-transferase, mu 5): (TS23, RNA in situ) PMID:21267068
- Klk7: (TS23, RNA in situ) PMID:21267068
- Ptp4a1: (TS26, RNA in situ) PMID:10194868
- Cadps2: (TS23, RNA in situ) PMID:21267068
- Zc3h7a: (TS23, RNA in situ) PMID:21267068
- Tm9sf2: (TS23, RNA in situ) PMID:21267068
- Fcgrt: (TS23, RNA in situ) PMID:21267068
- Sgms2: (TS23, RNA in situ) PMID:21267068
- Nrf1: (TS23, RNA in situ) PMID:21267068
- Il17rc (interleukin 17 receptor C): (TS23, RNA in situ) PMID:21267068
- Col9a3: (TS23, RNA in situ) PMID:21267068
- Pfkfb3: (TS23, RNA in situ) PMID:21267068
- Slc26a2: (TS23, RNA in situ) PMID:21267068
- Ccl27al: (TS23, RNA in situ) PMID:21267068
- Plod2: (TS23, RNA in situ) PMID:21267068
- Tgfbi: (TS23, RNA in situ) PMID:21267068
- Mir484: (TS23, RNA in situ) PMID:21267068
- Asf1b: (TS23, RNA in situ) PMID:21267068
- Cd248: (TS23, RNA in situ) PMID:21267068
- Atp6v0a2: (TS23, RNA in situ) PMID:21267068
- Rpl35a: (TS23, RNA in situ) PMID:21267068
- Jagn1: (TS23, RNA in situ) PMID:21267068
- Fkbp14: (TS23, RNA in situ) PMID:21267068
- Nans: (TS23, RNA in situ) PMID:21267068
- Tgm2: (TS23, RNA in situ) PMID:21267068
- Slc25a46: (TS23, RNA in situ) PMID:21267068
- Mir350: (TS23, RNA in situ) PMID:21267068
- Peli2: (TS23, RNA in situ) PMID:21267068
- Sox9: (TS23, RNA in situ) PMID:21267068
- Plekhb1: (TS23, RNA in situ) PMID:21267068
- Cdh2: (TS23, RNA in situ) PMID:21267068
- Mir615: (TS23, RNA in situ) PMID:21267068
- 2310057M21Rik: (TS23, RNA in situ) PMID:21267068
- Ptch1: (TS23, RNA in situ) PMID:21267068
- P3h1: (TS23, RNA in situ) PMID:21267068
- Mir700: (TS23, RNA in situ) PMID:21267068
- Adgra3: (TS23, RNA in situ) PMID:21267068
- Deaf1: (TS23, RNA in situ) PMID:21267068
- Ltbp3: (TS23, RNA in situ) PMID:21267068
- Tmem50b: (TS23, RNA in situ) PMID:21267068
- Hck: (TS23, RNA in situ) PMID:21267068
- Suz12: (TS23, RNA in situ) PMID:21267068
- Bhlhb9: (TS23, RNA in situ) PMID:21267068
- Eme1: (TS23, RNA in situ) PMID:21267068
- Rheb: (TS23, RNA in situ) PMID:21267068
- Cit: (TS23, RNA in situ) PMID:21267068
- Bmp6: (TS28, RNA in situ) PMID:17066377; (TS24, RNA in situ) PMID:17066377; 1 more
- Rab11fip4: (TS23, RNA in situ) PMID:21267068
- Tnfrsf11b: (TS23, RNA in situ) PMID:9108485
- Slc22a6: (TS23, RNA in situ) PMID:21267068
- Ppib: (TS23, RNA in situ) PMID:21267068
- Synpo: (TS23, RNA in situ) PMID:21267068
- Pot1a: (TS23, RNA in situ) PMID:21267068
- Trip10: (TS23, RNA in situ) PMID:21267068
- Unc5cl: (TS23, RNA in situ) PMID:21267068
- Spmip6: (TS23, RNA in situ) PMID:21267068
- Kcnmb1 (potassium large conductance calcium-activated channel, subfamily M, beta member 1): (TS23, RNA in situ) PMID:21267068
- Mir34c: (TS23, RNA in situ) PMID:21267068
- Stard3nl: (TS23, RNA in situ) PMID:21267068
- Ndufb2: (TS23, RNA in situ) PMID:21267068
- Avpi1: (TS23, RNA in situ) PMID:21267068
- S1pr1: (TS24, RNA in situ) PMID:9226368
- Ssr4 (signal sequence receptor, delta): (TS23, RNA in situ) PMID:21267068
- Zfp932: (TS23, RNA in situ) PMID:21267068
- Tmed3: (TS23, RNA in situ) PMID:21267068
- Phex: (TS23, RNA in situ) PMID:21267068
- Matn1: (TS23, RNA in situ) PMID:21267068
- Podn: (TS23, RNA in situ) PMID:21267068
- Ltbp2: (TS23, RNA in situ) PMID:21267068
- Gxylt2 (glucoside xylosyltransferase 2): (TS23, RNA in situ) PMID:21267068
- Slc2a1: (TS23, RNA in situ) PMID:21267068
- Pde1b: (TS23, RNA in situ) PMID:21267068
- Mir770: (TS23, RNA in situ) PMID:21267068
- Kank1: (TS23, RNA in situ) PMID:21267068
- C1qtnf2: (TS23, RNA in situ) PMID:21267068
- Cebpz: (TS23, RNA in situ) PMID:21267068
- Ubxn10: (TS23, RNA in situ) PMID:21267068
- Cops7b: (TS23, RNA in situ) PMID:21267068
- Cytl1 (cytokine-like 1): (TS23, RNA in situ) PMID:21267068
- U2af1 (U2 small nuclear ribonucleoprotein auxiliary factor (U2AF) 1): (TS23, RNA in situ) PMID:21267068
- Stmn3: (TS23, RNA in situ) PMID:21267068
- Fmod: (TS23, RNA in situ) PMID:21267068
- Tbrg1 (transforming growth factor beta regulated gene 1): (TS23, RNA in situ) PMID:21267068
- Cd36: (TS23, RNA in situ) PMID:21267068
- Zfp469: (TS23, RNA in situ) PMID:21267068
- Dnajc18: (TS23, RNA in situ) PMID:21267068
- Trmt10a: (TS23, RNA in situ) PMID:21267068
- Ing4: (TS23, RNA in situ) PMID:21267068
- Mvk: (TS23, RNA in situ) PMID:21267068
- Odr4: (TS23, RNA in situ) PMID:21267068
- Mia: (TS23, RNA in situ) PMID:21267068
- H2-T22: (TS23, RNA in situ) PMID:21267068
- Crispld1: (TS23, RNA in situ) PMID:21267068
- Clint1: (TS23, RNA in situ) PMID:21267068
- Chrd: (TS23, RNA in situ) PMID:10767089
- Mir450-1: (TS23, RNA in situ) PMID:21267068
- Rit1: (TS23, RNA in situ) PMID:21267068
- Stat4: (TS23, RNA in situ) PMID:21267068
- E330013P04Rik: (TS23, RNA in situ) PMID:21267068
- Tyrp1: (TS23, RNA in situ) PMID:21267068
- Sts: (TS26, RNA in situ) PMID:9348204
- Mrps18c: (TS23, RNA in situ) PMID:21267068
- Adrm1: (TS23, RNA in situ) PMID:21267068
- Copb1: (TS23, RNA in situ) PMID:21267068
- Steap3: (TS23, RNA in situ) PMID:21267068
- Tut7: (TS23, RNA in situ) PMID:21267068
- Frmd8: (TS23, RNA in situ) PMID:21267068
- Ebi3: (TS23, RNA in situ) PMID:21267068
- Phospho1: (TS23, RNA in situ) PMID:21267068
- Wrnip1: (TS23, RNA in situ) PMID:21267068
- Gprin1: (TS23, RNA in situ) PMID:21267068
- Apba2: (TS23, RNA in situ) PMID:21267068
- P4ha3 (procollagen-proline, 2-oxoglutarate 4-dioxygenase (proline 4-hydroxylase), alpha polypeptide III): (TS23, RNA in situ) PMID:21267068
- Shc4: (TS24, immunohistochemistry) PMID:21117147
- Tmc1: (TS23, RNA in situ) PMID:21267068
- Mir331: (TS23, RNA in situ) PMID:21267068
- Mir697: (TS23, RNA in situ) PMID:21267068
- Fzr1: (TS23, RNA in situ) PMID:21267068
- Tmc3: (TS23, RNA in situ) PMID:21267068
- Panx3: (TS23, RNA in situ) PMID:21267068
- Tnfsf4: (TS23, RNA in situ) PMID:21267068
- Ascl2: (TS23, RNA in situ) PMID:21267068
- Itpr3: (TS23, RNA in situ) PMID:21267068
- Gaa: (TS23, RNA in situ) PMID:21267068
- Stk36: (TS23, RNA in situ) PMID:21267068
- Hip1r: (TS23, RNA in situ) PMID:21267068
- Pcdhga12: (TS23, RNA in situ) PMID:21267068
- Ramp1: (TS23, RNA in situ) PMID:21267068
- Nexmif: (TS23, RNA in situ) PMID:21267068
- Hpse (heparanase): (TS23, RNA in situ) PMID:21267068
- Adipor2: (TS23, RNA in situ) PMID:15939384
- Runx1: (TS23, RNA in situ) PMID:21267068
- Unc5c: (TS23, RNA in situ) PMID:21267068
- Memo1: (TS23, knock-in reporter) PMID:26746790
- Haus4: (TS23, RNA in situ) PMID:21267068
- Crygd: (TS23, RNA in situ) PMID:21267068
- Zc3h18: (TS23, RNA in situ) PMID:21267068
- Mir721: (TS23, RNA in situ) PMID:21267068
- Stk35: (TS23, RNA in situ) PMID:21267068
- Pop4: (TS23, RNA in situ) PMID:21267068
- Ccn2: (TS23, RNA in situ) PMID:21267068
- Acsbg1: (TS23, RNA in situ) PMID:21267068
- Mir668: (TS23, RNA in situ) PMID:21267068
- Wwp2: (TS23, RNA in situ) PMID:21267068
- Ets2: (TS23, RNA in situ) PMID:21267068
- Pik3c3: (TS23, RNA in situ) PMID:21267068
- Brpf3: (TS23, RNA in situ) PMID:21267068
- Tcam1 (testicular cell adhesion molecule 1): (TS23, RNA in situ) PMID:21267068
- Adra2a: (TS23, RNA in situ) PMID:21267068
- Sult1c2: (TS23, RNA in situ) PMID:21267068
- Cdkn3: (TS23, RNA in situ) PMID:21267068
- Gpx3: (TS24, RNA in situ) PMID:9508085
- Fam163b: (TS23, RNA in situ) PMID:21267068
- Runx3: (TS23, RNA in situ) PMID:21267068
- Cd44 (CD44 antigen): (TS23, RNA in situ) PMID:21267068
- Sec11a: (TS23, RNA in situ) PMID:21267068
- Eeig1 (estrogen-induced osteoclastogenesis regulator 1): (TS23, RNA in situ) PMID:21267068
- Col8a1: (TS23, RNA in situ) PMID:21267068
- Klf9: (TS23, RNA in situ) PMID:21267068
- Unc5a: (TS23, RNA in situ) PMID:21267068
- Angptl1: (TS23, RNA in situ) PMID:21267068
- Pebp4: (TS23, RNA in situ) PMID:21267068
- Mir218-2: (TS23, RNA in situ) PMID:21267068
- Slc39a1: (TS28, RNA in situ) PMID:10610721
- Adk: (TS23, RNA in situ) PMID:21267068
- Col20a1 (collagen, type XX, alpha 1): (TS23, RNA in situ) PMID:21267068
- Ncmap: (TS23, RNA in situ) PMID:21267068
- Runx2: (TS24, RNA in situ) PMID:9182762; (TS23, RNA in situ) PMID:21267068
- Cd59a (CD59a antigen): (TS23, RNA in situ) PMID:21267068
- Slc35b2: (TS23, RNA in situ) PMID:21267068
- Emp3: (TS23, RNA in situ) PMID:21267068
- Npr2 (natriuretic peptide receptor 2): (TS23, RNA in situ) PMID:21267068
- Dct: (TS23, RNA in situ) PMID:21267068
- Ank: (TS23, RNA in situ) PMID:12056852
- Cthrc1: (TS23, RNA in situ) PMID:21267068
- Gpr19: (TS23, RNA in situ) PMID:21267068
- Fzd9: (TS23, RNA in situ) PMID:21267068
- Mdfi: (TS23, RNA in situ) PMID:21267068
- C1qtnf7: (TS23, RNA in situ) PMID:21267068
- Tnfaip1: (TS23, RNA in situ) PMID:21267068
- Tmsb15l (thymosin beta 15b like): (TS23, RNA in situ) PMID:21267068
- Actrt2 (actin-related protein T2): (TS23, RNA in situ) PMID:21267068
- Tnfsf12: (TS23, RNA in situ) PMID:21267068
- Commd9: (TS23, RNA in situ) PMID:21267068
- Cfap119: (TS23, RNA in situ) PMID:21267068
- Aif1l: (TS23, RNA in situ) PMID:21267068
- Adhfe1: (TS23, RNA in situ) PMID:21267068
- Cnot7: (TS23, RNA in situ) PMID:21267068
- Fgfrl1: (TS23, RNA in situ) PMID:21267068
